kinase activity
Homo sapiens, miEAA, miRPathDB GO Molecular function mature

microRNAs (115):
- hsa-let-7a-5p
- hsa-let-7c-5p
- hsa-miR-100-5p
- hsa-miR-101-3p
- hsa-miR-103a-3p
- hsa-miR-106a-5p
- hsa-miR-107
- hsa-miR-1233-5p
- hsa-miR-125a-5p
- hsa-miR-125b-5p
- hsa-miR-126-3p
- hsa-miR-1277-5p
- hsa-miR-128-3p
- hsa-miR-1296-3p
- hsa-miR-130a-3p
- hsa-miR-130b-3p
- hsa-miR-133b
- hsa-miR-135a-5p
- hsa-miR-138-5p
- hsa-miR-139-5p
- hsa-miR-140-5p
- hsa-miR-141-3p
- hsa-miR-144-3p
- hsa-miR-145-5p
- hsa-miR-146a-5p
- hsa-miR-148a-3p
- hsa-miR-152-3p
- hsa-miR-153-5p
- hsa-miR-155-5p
- hsa-miR-15a-5p
- hsa-miR-15b-5p
- hsa-miR-16-5p
- hsa-miR-17-5p
- hsa-miR-181a-5p
- hsa-miR-182-5p
- hsa-miR-185-5p
- hsa-miR-190a-3p
- hsa-miR-193b-3p
- hsa-miR-195-5p
- hsa-miR-196b-3p
- hsa-miR-196b-5p
- hsa-miR-198
- hsa-miR-199a-3p
- hsa-miR-199a-5p
- hsa-miR-19a-3p
- hsa-miR-19b-3p
- hsa-miR-200a-3p
- hsa-miR-200b-3p
- hsa-miR-200c-3p
- hsa-miR-203a-3p
- hsa-miR-205-5p
- hsa-miR-206
- hsa-miR-20a-5p
- hsa-miR-21-5p
- hsa-miR-214-3p
- hsa-miR-215-5p
- hsa-miR-218-5p
- hsa-miR-22-3p
- hsa-miR-221-3p
- hsa-miR-24-3p
- hsa-miR-26a-5p
- hsa-miR-26b-5p
- hsa-miR-27a-3p
- hsa-miR-29a-3p
- hsa-miR-29b-3p
- hsa-miR-302a-5p
- hsa-miR-3191-5p
- hsa-miR-3201
- hsa-miR-33a-5p
- hsa-miR-34a-5p
- hsa-miR-34c-5p
- hsa-miR-376c-3p
- hsa-miR-3927-5p
- hsa-miR-424-5p
- hsa-miR-425-5p
- hsa-miR-429
- hsa-miR-4310
- hsa-miR-4505
- hsa-miR-4519
- hsa-miR-451a
- hsa-miR-4524a-5p
- hsa-miR-4524b-5p
- hsa-miR-4525
- hsa-miR-4791
- hsa-miR-4799-5p
- hsa-miR-490-5p
- hsa-miR-497-5p
- hsa-miR-5000-5p
- hsa-miR-5010-5p
- hsa-miR-503-5p
- hsa-miR-515-3p
- hsa-miR-518a-3p
- hsa-miR-518b
- hsa-miR-518c-3p
- hsa-miR-518d-3p
- hsa-miR-518f-3p
- hsa-miR-519a-3p
- hsa-miR-519b-3p
- hsa-miR-519c-3p
- hsa-miR-5787
- hsa-miR-582-5p
- hsa-miR-6732-5p
- hsa-miR-6765-5p
- hsa-miR-6778-5p
- hsa-miR-6838-5p
- hsa-miR-6886-3p
- hsa-miR-7154-3p
- hsa-miR-7157-5p
- hsa-miR-744-5p
- hsa-miR-8063
- hsa-miR-892b
- hsa-miR-9-5p
- hsa-miR-92a-3p
- hsa-miR-93-5p
- hsa-miR-96-5p
